Organism: Homo sapiens
Source: PathWhiz, Enrichment Map gene sets

Genes (3):
- DDC (dopa decarboxylase)
- TH (tyrosine hydroxylase)
- PNMT (phenylethanolamine N-methyltransferase)

Pathway: Aromatic L-Aminoacid Decarboxylase Deficiency
Identifier: PW000090
